Organism: Homo sapiens
Source: Enrichr library Enrichr Users Contributed Lists 2020
Set type: gene lists contributed by users
Resource: https://maayanlab.cloud/Enrichr

Genes (16):
MATR3, HNRNPK, HNRNPR, HNRNPA2B1, HNRNPCL4, SRSF1, TAF15, HNRNPCL1, HNRNPA1L3, HNRNPCL2, HNRNPC, HNRNPH1, HNRNPA1, HNRNPA1L2, CDC5L, TARDBP

Gene set: TDP43 interactions
